Gene set: Decreased Red Blood Cell Distribution Width MP:0010068
Species: Mus musculus
Database: Enrichr library MGI Mammalian Phenotype Level 4 2024
Set type: genes associated with a phenotype
Resource: http://www.informatics.jax.org/

Genes (38):
- Zbtb24 (zinc finger and BTB domain containing 24)
- Cotl1 (coactosin like F-actin binding protein 1)
- Ezh1 (enhancer of zeste 1 polycomb repressive complex 2 subunit)
- Dusp3 (dual specificity phosphatase 3 (vaccinia virus phosphatase VH1-related))
- Plac9 (placenta specific 9)
- Scand1 (SCAN domain-containing 1)
- Chd7 (chromodomain helicase DNA binding protein 7)
- Duox2 (dual oxidase 2)
- Flnb (filamin, beta)
- Chsy1 (chondroitin sulfate synthase 1)
- Sdc2 (syndecan 2)
- Xbp1 (X-box binding protein 1)
- Glra2 (glycine receptor, alpha 2 subunit)
- Oplah (5-oxoprolinase (ATP-hydrolysing))
- Slc24a4 (solute carrier family 24 (sodium/potassium/calcium exchanger), member 4)
- Dicer1 (dicer 1, ribonuclease type III)
- Terf2ip (telomeric repeat binding factor 2, interacting protein)
- Alad (aminolevulinate, delta-, dehydratase)
- Atl2 (atlastin GTPase 2)
- Mgat4b (mannoside acetylglucosaminyltransferase 4, isoenzyme B)
- Clock (clock circadian regulator)
- Mgat1 (mannoside acetylglucosaminyltransferase 1)
- Pkn1 (protein kinase N1)
- Aars2 (alanyl-tRNA synthetase 2, mitochondrial)
- Chd1 (chromodomain helicase DNA binding protein 1)
- Cd1d1 (CD1d1 antigen)
- Ints12 (integrator complex subunit 12)
- Synj1 (synaptojanin 1)
- Phb1 (prohibitin 1)
- Gnao1 (guanine nucleotide binding protein, alpha O)
- Fam53b (family with sequence similarity 53, member B)
- Elovl5 (ELOVL fatty acid elongase 5)
- C8b (complement component 8, beta polypeptide)
- Duoxa2 (dual oxidase maturation factor 2)
- Gatm (glycine amidinotransferase (L-arginine:glycine amidinotransferase))
- Clpp (caseinolytic mitochondrial matrix peptidase proteolytic subunit)
- Slc15a3 (solute carrier family 15, member 3)
- Bex1 (brain expressed X-linked 1)
